Gene list: MORCPR
Species: Homo sapiens
Database: Harmonizome dataset CCLE Cell Line Gene CNV Profiles
Set type: cell line
Association: gene-cell line associations by copy number variation of gene across cell lines
Measurement: copy number variation by microarray

High copy number (770):
CFAP74, PURA, TUT4, EML4, TSPAN3, MORC1, IDH3A, LOC645752, LOC91450, SH2D7, CIB2, LOC253044, LINGO1, LINC00597, TBC1D2B, PSTPIP1, LINC00924, LETR1, ERC2, RGMA, C15orf32, FAM174B, LINC00930, ST8SIA2, RCN2,
ZNF385B, ACSBG1, HYKK, CHRNA5, IREB2, PSMA4, CHRNB4, CHRNA3, ST20-AS1, ST20-MTHFS, MTHFS, ST20, MINAR1, CRABP1, SKIC8, DNAJA4, LINC00927, CTSH, MORF4L1, MIR184, TMED3, RASGRF1, ADAMTS7, HMG20A, RASGRF2,
MTRNR2L2, DHFR, OPRL1, ANKRD34C, BCL2A1, PEAK1, MIR3175, LINC00273, ASB9P1, TYRO3P, NRG4, FBXO22-AS1, FBXO22, MIR4313, CIMAP1C, DNM1P35, ISL2, MSH3, LINC00923, AGBL1-AS1, HDDC3, MAN2A2, FES, FURIN, IL16, UNC45A,
RCCD1, MESD, MIR4514, TLNRD1, CFAP161, PRC1-AS1, PRC1, SV2B, FAH, ZFAND6, BLM, RYR2, TMEM266, STARD5, TMC3, VPS33B, DNM1P41, NR2F2, MIR1469, MIR9-3HG, RHCG, LINC00928, MIR9-3, LOC646938, SAXO2,
MEX3B, LOC100507217, LOC729911, PEX11A, WDR93, MESP2, MESP1, PLIN1, ARPIN, ANPEP, MIR5094, SPATA8, TICRR, AP3S2, ARPIN-AP3S2, CHD2, LINC00052, ARRDC4, LOC338963, LOC283692, AP3B2, CPEB1, LOC283693, FSD2, SCARNA15,
WHAMM, ETFA, MIR4515, TM6SF1, RLBP1, FANCI, POLG, ABHD2, MIR549A, MRPL46, MRPS11, ABHD17C, ARNT2, SNX33, CSPG4, DET1, MIR7-2, MIR1179, AEN, MIR3529, ISG20, MFGE8, ACAN, HAPLN3, MCTP2,
CRTC3, GOLGA6L4, RMND5A, RNF103-CHMP3, LOC440300, GOLGA2P7, EFL1, SELENOS, MIR4251, PRDM16-DT, ACTRT2, KIF7, LOC100507472, SNRPA1, NTRK3-AS1, RAMAC, IDH2, GOLGA6L5P, NGRN, MEGF6, ARHGEF16, BNC1, SLCO3A1, SEMA4B, CIB1,
GDPGP1, TTLL13, C15orf40, BTBD1, NEIL1, MIR631, MAN2C1, GOLGA6C, GOLGA6D, PRMT2IP, COMMD4, HDGFL3, IMP3, GOLGA6A, NMB, GABARAPL3, WDR73, LINC00933, ZSCAN2, SCAND2P, ZNF710, NTRK3, UBE2Q2P16, SH3GL3, PDE8A,
ALPK3, SFTPA1, PRDM16, SLC28A1, UBE2Q2, CEMIP, TMEM132C, MIR548AP, SEC11A, ZNF592, PPCDC, SCAMP5, SNUPN, MIR4714, SIN3A, PTPN9, LOC283731, ISLR2, LOC100129534, ISLR, STRA6, AGBL1, UBL7-DT, UBL7, GABRD,
LRRK1, HCN4, EFL1P1, ZNF774, UBE2Q2P1, SEMA7A, CYP11A1, LOC729739, HEXA-AS1, OR2S2, CHSY1, KLHL25, MIR1276, TM2D3, HINT2, FAM221B, SPAG8, TMEM8B, OR13J1, HRCT1, SPAAR, NEO1, LYSMD4, LRRC28, SYNM,
TTC23, DNM1P46, EDC3, CLK3, ARID3B, MSMP, NPR2, CA9, TLN1, CREB3, TPM2, RGP1, GBA2, CCDC33, MEF2A, HES5, PRXL2B, PLCH2, TNFRSF14, LOC115110, PANK4, MMEL1, TMEM202, MORN1, SCAMP2,
FAM169BP, MPI, FAM219B, COX5A, RPP25, RER1, PEX10, MIR630, ADPGK-AS1, HIGD2B, KLHL17, PLEKHN1, PGPEP1L, SKI, FAAP20, HES4, PERM1, ISG15, ARIH1, CIMIP2B, RUSC2, TESK1, MIR4667, CD72, REC114,
NPTN, TBC1D21, CD276, INSYN1, ALDH1A3, MIB2, FNDC10, STOML1, LOXL1, LOXL1-AS1, SSU72, TTC34, IQGAP1, HEXA, MIR1272, RBPMS2, PIF1, PLEKHO2, LOC100130417, CALML6, TMEM52, TARS3, OR4F15, NOC2L, OR4F6,
PCSK6, CYP1A1, ULK3, CSK, MIR4513, CYP1A2, CPLX3, LMAN1L, CELF6, PKM, PARP6, SENP8, GRAMD2A, UBE2MP1, ADPGK, BBS4, PRKCQ-AS1, GOLGA6B, PRKCQ, NR2E3, ATP8B5P, ATOSB, VCP, STOML2, PIGO,
FANCG, ATAD3A, TMEM240, SIT1, RMRP, CCDC107, ARHGEF39, PRKCZ, DNAJB5, PHF24, IGF1R, SPATA31G1, IGDCC3, PDCD7, UBAP1L, KBTBD13, CLPX, SPG21, ANKDD1A, CILP, LINS1, ASB7, MTFMT, RASL12, SLC51B,
SLC35E2B, MMP23B, OR4F13P, TRIP4, PCLAF, OAZ2, ZNF609, NADK, HOMER2, SAMD11, MYO9A, UNC13B, LOC148413, MRPL20, CCNL2, AURKAIP1, MXRA8, ANKRD65, TMEM278, VWA1, ATAD3C, ATAD3B, IGDCC4, SPATA41, PARP16,
LOC100288069, SNORD18C, SNORD16, SNORD18A, SNORD18B, RPL4, ADAMTS17, RAB11A, OR2T35, LOC399715, SULT1A1, ANKRD16, IL15RA, FBH1, MIR4511, MIR3155B, MIR3155A, RBM17, GDI2, CPTP, TAS1R3, DVL1, PUSL1, INTS11, IL2RA,
ACAP3, LOC145837, AGRN, TLE3, MIR629, LINC00593, CERS3, RNF223, SNAPC5, SCARNA14, DIS3L, TIPIN, RNA5SP411, MIR4311, MMP23A, LINC02167, RPLP1, KIF23, MAP2K1, EWSAT1, INTS14, FAM41C, PPIB, SNX22, SNX1,
THSD4, SLC24A1, DENND4A, ANP32A-IT1, MIR4312, LINC00115, CORO2B, PFKFB3, SCNN1D, C1orf159, DPP8, PRR5, C15orf61, IQCH-AS1, IQCH, FEM1B, PAQR5, ITGA11, SMAD6, LCTL, ZWILCH, LINC01342, MIR200B, MIR429, MIR200A,
SPESP1, MEGF11, ASB13, GNB1, CALML5, UCN3, TUBAL3, CALML3, NET1, CIAO2A, ACTR3BP5, AKR1C8, LINC01128, CSNK1G1, DAPK2, AAGAB, ANP32A, SMAD3, LINC00999, AKR1C3, LARP6, THAP10, CALML4, TNFRSF18, TTLL10,
B3GALT6, TNFRSF4, SDF4, LINC00705, MANCR, TASOR2, GLCE, AKR1C4, AKR1E2, AKR1C6P, SKOR1, CLN6, AKR1C1, C1QTNF12, UBE2J2, PIAS1, LINC00700, TUBB8, AKR1C2, MAP2K5, PTF1A, MSRB2, LOC100130992, EBLN1, LINC00200,
ARL5B, NSUN6, PML, KLF6, DNAJC1, LOC100499489, SPAG6, ADAMTSL3, DIP2C-AS1, MIR5699, IDI2-AS1, IDI1, ARMC3, GTPBP4, IDI2, WDR37, HACD3, COMMD3, GJD4, MIR4675, SLC39A12-AS1, PITRM1-AS1, LINC00838, SLC39A12, PITRM1,
MIR1915HG, MIR1915, SKIDA1, LRRC49, CT62, NRP1, ITGB1, AKAP13, LYZL2, ADARB2-AS1, MAP3K8, APBB1IP, FAM238B, FAM238A, PDSS1, GAD2, OTUD1, SEPTIN7P9, RAB18, LARP4B, MTRNR2L7, ZNF33A, ZEB1-AS1, FZD8, MIR4683,
ADARB2, BMI1, COMMD3-BMI1, NEBL-AS1, KIF5B, CACNB2, MYO3A, YME1L1, MASTL, LRRC37A6P, ACBD5, MTPAP, JCAD, ZNF33BP1, PTCHD3, C10orf67, ZMYND11, HSD17B7P2, ZNF248, PURPL, ZNF25, PFKP, ZNF37A, MIR604, PTCHD3P1,
NEBL, MIR603, LOC286083, ABI1, GPR158-AS1, LOC642423, ARHGAP12, PLXDC2, LYZL1, MIR938, LINC00701, MLLT10, ANKRD26, UACA, CDH9, BAGE2, BAGE4, BAGE3, ARHGAP21, DIP2C, ZNF438, LOC100129055, PRTFDC1, ENKUR, THNSL1,
CREM, MIR596, MKX, ECHDC3, USP6NL, PRDM9, PIP4K2A, CLN8, KBTBD11, PRKACG, FXN, TMEM252, ZEB1, PMCHL1, LINC00710, SFTA1P, EPC1, PABIR1, PTGER4, CUL2, CELF2-AS2, UPF2, ODAD2, MROH2B, TTC33,
LOC100506548, SNORD72, RPL37, PRKAA1, CARD6, MPP7, SLC45A2, RXFP3, PRR5-ARHGAP8, LOC340107, TARS1, LOC340113, RIMOC1, FBXO4, CCL28, HMGCS1, NUDT5, PGM5-AS1, BAMBI, NPR3, LINC00837, PROSER2, PROSER2-AS1, SUB1, ADAMTS12,
CELF2, SELENOP, CDH18, C7, WAC-AS1, PLCXD3, LSP1P3, BANCR, AMACR, C1QTNF3, WAC, OXCT1, CCDC152, LOC153684, LOC648987, ANXA2R, NIM1K, LOC100132356, ZBTB35, GHR, TMEM267, C5orf34, CDC123, PAIP1, MRPS30,
MIR4279, GDNF, MTMR12, CDH6, MIR204, PARD3, DROSHA, C5orf22, IL7R, ZFR, ENTREP1, CFAP95-DT, PTAR1, CFAP95, MAMDC2-AS1, SPEF2, DAB2, SMC5-DT, LOC646719, SLC1A3, MAMDC2, C9, CPLANE1, NUP155, NIPBL,
CDH12, DLGAP2, SFMBT2, CAPSL, FYB1, CEMIP2, PGM5, RPP38-DT, RPP38, MIR580, SKP2, C9orf57, SMC5, EGFLAM-AS4, EGFLAM, C1QTNF3-AMACR, KLF9, WDR70, NADK2, ITIH5, NNT, UGT3A1, UGT3A2, ITIH2, KIN,
ATP5F1C, LOC283070, TAF3, GDA, GATA3-AS1, GATA3, LMBRD2, MIR3650, MCM10, TTC23L, RAD1, DNAJC21, BRIX1, AGXT2, PPIAP30, LIFR, MIR4480, ACBD7, OLAH

Low copy number (288):
PLEKHA3, CERS6, SPINT4, CNR1, POLR3B, CORIN, LHFPL6, CCDC198, NAA30, AP5M1, ACTR10, EXOC5, SDHAF4, FAM135A, OGFRL1, MIR30C2, MIR30A, KHDC1, SLC17A5, DPPA5, CGAS, MTO1, DDX43, EEF1A1, OOEP,
KHDC3L, CD109, KCNQ5-AS1, MIR4282, COL9A1, GNE, RECK, CCIN, SLC25A51P1, RNF38, VGLL4, LRFN2, TUBA3E, ESD, R3HDM1, BDKRB2, GJA10, SRSF12, PM20D2, PNRC1, GABRR1, CASP8AP2, LYRM2, RRAGD, MDN1,
COX7A2, LOC100506804, COL12A1, TPBG, IBTK, RIPPLY2, IRAK1BP1, CYB5R4, HMGN3-AS1, HMGN3, ELOVL4, LCA5, LMBRD1, LINC00472, KHDC1L, CLTA, ATG7, MIR4643, LINC00520, TBPL2, MELK, WDHD1, SOCS4, LGALS3, MAPK1IP1L,
DLGAP5, FBXO34, C3orf49, THOC7, MIR4308, PTPRM, CSMD2, MUC5B, TLCD4-RWDD3, CDC50A, MIR4464, UBE2J1, RNGTT, HTR1B, RWDD2A, PGM3, SENP6, TENT5A, TBX18, PRSS35, MRAP2, KTN1-AS1, KTN1, PHIP, OTX2,
TDRP, FBXO25, CRYZ, SMAP1, HERC1, SNAP91, MIR4540, MIR4475, AP1G2, ZFHX2, THTPA, JPH4, DHRS2, TMEM260, RPL13AP3, ERBB4, NT5E, GCH1, SNORD50B, SNHG5, SNORD50A, SYNCRIP, NLGN4X, MAP3K7, ANKRD6,
DOP1A, CEP162, ANKRD20A5P, CYP4F35P, MYO6, UBE3D, ARMH4, TTK, ZFP14, STT3B, RPL23AP53, ZNF596, ANLN, OSBPL10-AS1, AK3, ERICH1, ATG14, HTR1E, SAMD4A, ME1, SNX14, EBLN3P, SDHAP1, IMPG1, EPHA7,
APOBEC3H, RARS2, SLC35A1, AKIRIN2, SPACA1, LINC01590, CGA, GJB7, LRBA, NAPG, VAPA, PRB2, LINC01621, GLIPR2, HKDC1, OCA2, ORC3, PELI2, CEP76, AFG3L2, CIDEA, TUBB6, PSMG2, PTPN2, CHMP1B,
MIR4526, ATXN7, MC2R, ZNF519, MC5R, TWSG1, RALBP1, NDUFV2, RAB12, MIR4476, SMIM8, TSG1, TXNDC2, PPP4R1, OTX2-AS1, USP14, THOC1, B3GAT2, LRRC30, LOC100192426, SLC35F4, SPIRE1, NCKAP5, NDC80, LINC00470,
ADCYAP1, TYMS, CLUL1, TYMSOS, CETN1, PRELID3A, SEH1L, MPPE1, MIR5190, LDLRAD4-AS1, FILIP1, LOC441601, CFAP206, ZNF292, BCKDHB, CEP192, SH3BGRL2, LINC00668, COL19A1, MTCL1, LINC00526, APCDD1, DLGAP1-AS1, SMCHD1, CBX3P2,
METTL4, YES1, GNAL, TESC, MIMS1, ANKRD12, DLGAP1-AS3, WWOX, ARHGAP28, AKAIN1, MIR3976, TMEM200C, ZBTB14, TGIF1, MYL12B, MIR4317, MYL12A, PIEZO2, BACH2, RNMT, C6orf163, LPIN2, LOC727896, ZCCHC7, RAB31,
LINC00667, ROCK1P1, DLGAP1-AS5, MYOM1, MIR570, GABRR2, EPB41L3, DEFA1B, DEFA1, DEFT1P2, DEFT1P, LRRC37A2, EMILIN2, MUC20, CEP128, OR51A7, LOC100272216, GTF2H2C, GTF2H2C_2, LAMA1, ENOSF1, CHRNA7, GUSBP3, LRRC37A, EYS,
C18orf61, LOC729737, PRB1, MIR3976HG, LDLRAD4, KCNQ5, OSBPL10, CHRFAM7A, LINC01387, ARL17B, ACTG1P4, AMY2B, FOXD4
